# very-low-density lipoprotein particle assembly

Organism: Canis lupus familiaris
Source: Gene Ontology annotations
Aspect: biological process
Evidence codes: IEA electronic annotation

The non-covalent aggregation and arrangement of proteins and lipids in the liver to form a very-low-density lipoprotein particle.

Genes annotated directly: involved in, IEA (4):
- APOB (apolipoprotein B)
- DGAT1 (diacylglycerol O-acyltransferase 1)
- LPCAT3 (lysophosphatidylcholine acyltransferase 3)
- SOAT2 (sterol O-acyltransferase 2)

Identifier: GO:0034379
Synonyms: VLDL assembly
Parent terms: is a plasma lipoprotein particle assembly
